microRNA set: GO0071222 cellular response to lipopolysaccharide
Species: Rattus norvegicus
Database: miEAA, miRWalk GO mature

microRNAs (1):
rno-miR-21-5p
